# transforming growth factor beta type i receptor homodimeric complex

Organism: Homo sapiens
Source: Harmonizome dataset COMPARTMENTS Text-mining Protein Localization Evidence Scores
Set type: cellular component
Association: protein-cellular component associations from automated text-mining of biomedical literature
Measurement: association by text-mining

A receptor complex that consists of two transforming growth factor beta (TGF-beta) type I receptor monomers. TGF-beta type I receptor dimers form in the presence or absence of ligand, and can associate with ligand-bound TGF-beta type II receptor dimers. (Gene Ontology, GO_0070018)

Genes (40):
- TGFBR1 (transforming growth factor beta receptor 1)
- TGFB1 (transforming growth factor beta 1)
- ACVR1B (activin A receptor type 1B)
- SMAD7 (SMAD family member 7)
- TGFBR2 (transforming growth factor beta receptor 2)
- ACVR1C (activin A receptor type 1C)
- SMAD2 (SMAD family member 2)
- SMAD6 (SMAD family member 6)
- SMAD3 (SMAD family member 3)
- SMURF1 (SMAD specific E3 ubiquitin protein ligase 1)
- HECW1 (HECT, C2 and WW domain containing E3 ubiquitin protein ligase 1)
- SMAD4 (SMAD family member 4)
- ZFYVE16 (zinc finger FYVE-type containing 16)
- SMAD9 (SMAD family member 9)
- PMEPA1 (prostate transmembrane protein, androgen induced 1)
- SMAD5 (SMAD family member 5)
- ALK (ALK receptor tyrosine kinase)
- ZFYVE9 (zinc finger FYVE-type containing 9)
- BMPR1A (bone morphogenetic protein receptor type 1A)
- MAP3K13 (mitogen-activated protein kinase kinase kinase 13)
- AMHR2 (anti-Mullerian hormone receptor type 2)
- SERPINE1 (serpin family E member 1)
- TGFB3 (transforming growth factor beta 3)
- ACVR1 (activin A receptor type 1)
- MAP3K12 (mitogen-activated protein kinase kinase kinase 12)
- FOXH1 (forkhead box H1)
- MAP3K20 (mitogen-activated protein kinase kinase kinase 20)
- FKBP1A (FKBP prolyl isomerase 1A)
- SMURF2 (SMAD specific E3 ubiquitin protein ligase 2)
- JUNB (JunB proto-oncogene, AP-1 transcription factor subunit)
- SKI (SKI proto-oncogene)
- TGFB2 (transforming growth factor beta 2)
- RAPGEF3 (Rap guanine nucleotide exchange factor 3)
- ID1 (inhibitor of DNA binding 1)
- CCN2 (cellular communication network factor 2)
- ROCK1P1 (Rho associated coiled-coil containing protein kinase 1 pseudogene 1)
- WNT1 (Wnt family member 1)
- ABL1 (ABL proto-oncogene 1, non-receptor tyrosine kinase)
- RUNX1 (RUNX family transcription factor 1)
- RIPK1 (receptor interacting serine/threonine kinase 1)
